Organism: Mus musculus
Source: Alliance of Genome Resources disease annotations
Evidence codes: IEA electronic annotation

Associated genes (10):
- Abcg2 (ATP binding cassette subfamily G member 2 (Junior blood group)): marker via orthology, IEA based on Abcg2 (Rno)
- Casr (calcium-sensing receptor): marker via orthology, IEA based on CASR (Hsa) | implicated via orthology, IEA based on CASR (Hsa)
- Eng (endoglin): marker via orthology, IEA based on ENG (Hsa)
- Kl (klotho): marker via orthology, IEA based on Kl (Rno)
- Pin1 (peptidyl-prolyl cis/trans isomerase, NIMA-interacting 1): implicated via orthology, IEA based on Pin1 (Rno)
- Pin1rt1 (peptidyl-prolyl cis/trans isomerase, NIMA-interacting 1, retrogene 1): implicated via orthology, IEA based on Pin1 (Rno)
- Ptgs2 (prostaglandin-endoperoxide synthase 2): marker via orthology, IEA based on PTGS2 (Hsa) | implicated via orthology, IEA based on Ptgs2 (Rno)
- Pth (parathyroid hormone): implicated via orthology, IEA based on PTH (Hsa), Pth (Rno)
- Tnfrsf11b (tumor necrosis factor receptor superfamily, member 11b (osteoprotegerin)): marker via orthology, IEA based on TNFRSF11B (Hsa)
- Vdr (vitamin D (1,25-dihydroxyvitamin D3) receptor): marker via orthology, IEA based on Vdr (Rno)

Further genes annotated to more specific terms (1):
Ptger2

Disease: secondary hyperparathyroidism
Abnormally elevated PARATHYROID HORMONE secretion as a response to HYPOCALCEMIA. It is caused by chronic KIDNEY FAILURE or other abnormalities in the controls of bone and mineral metabolism, leading to various BONE DISEASES, such as RENAL OSTEODYSTROPHY.
Identifier: DOID:12466
Synonyms: secondary hyperparathyroidisms
Parent terms: is a hyperparathyroidism
Child terms with annotated genes: secondary hyperparathyroidism of renal origin (1); renal osteodystrophy (1)
